Organism: Homo sapiens
Source: miEAA, GO Annotations indirect mature

microRNAs (103):
- hsa-miR-6849-3p
- hsa-miR-208a-5p
- hsa-miR-372-5p
- hsa-miR-4485-5p
- hsa-miR-1244
- hsa-miR-7156-3p
- hsa-miR-4709-5p
- hsa-miR-490-5p
- hsa-miR-4722-3p
- hsa-miR-520d-3p
- hsa-miR-421
- hsa-miR-93-5p
- hsa-miR-526b-3p
- hsa-miR-6516-5p
- hsa-miR-767-5p
- hsa-miR-4705
- hsa-miR-302d-3p
- hsa-miR-20a-5p
- hsa-miR-1281
- hsa-miR-520c-3p
- hsa-miR-6848-3p
- hsa-miR-1193
- hsa-miR-3194-5p
- hsa-miR-5047
- hsa-miR-4275
- hsa-miR-4802-3p
- hsa-miR-548t-3p
- hsa-miR-548ap-3p
- hsa-miR-4793-3p
- hsa-miR-544a
- hsa-miR-302a-3p
- hsa-miR-520e-3p
- hsa-miR-6790-3p
- hsa-miR-1245b-3p
- hsa-miR-450b-5p
- hsa-miR-6506-5p
- hsa-miR-616-5p
- hsa-miR-4789-5p
- hsa-miR-6821-3p
- hsa-miR-373-3p
- hsa-miR-20b-5p
- hsa-miR-122-3p
- hsa-miR-4253
- hsa-miR-302c-3p
- hsa-miR-4801
- hsa-miR-619-5p
- hsa-miR-4703-3p
- hsa-miR-372-3p
- hsa-miR-519d-3p
- hsa-miR-373-5p
- hsa-miR-5089-5p
- hsa-miR-5589-5p
- hsa-miR-432-3p
- hsa-miR-4279
- hsa-miR-106a-5p
- hsa-miR-1301-3p
- hsa-miR-371a-5p
- hsa-miR-4506
- hsa-miR-6727-3p
- hsa-miR-4790-3p
- hsa-miR-6131
- hsa-miR-106a-3p
- hsa-miR-106b-5p
- hsa-miR-302e
- hsa-miR-433-3p
- hsa-miR-378a-5p
- hsa-miR-6778-3p
- hsa-miR-512-3p
- hsa-miR-3121-5p
- hsa-miR-5197-5p
- hsa-miR-302b-3p
- hsa-miR-548aa
- hsa-miR-520h
- hsa-miR-371b-5p
- hsa-miR-520g-3p
- hsa-miR-4731-3p
- hsa-miR-497-3p
- hsa-miR-17-5p
- hsa-miR-520a-3p
- hsa-miR-3133
- hsa-miR-6862-5p
- hsa-miR-640
- hsa-miR-208b-5p
- hsa-miR-1225-5p
- hsa-miR-4470
- hsa-miR-3130-3p
- hsa-miR-1261
- hsa-miR-3682-5p
- hsa-miR-3663-5p
- hsa-miR-4719
- hsa-miR-520b-3p
- hsa-miR-26b-5p
- hsa-miR-6807-5p
- hsa-miR-107
- hsa-miR-5683
- hsa-miR-103a-3p
- hsa-miR-6843-3p
- hsa-miR-6782-3p
- hsa-miR-4731-5p
- hsa-miR-186-5p
- hsa-miR-1976
- hsa-miR-6747-3p
- hsa-miR-1224-3p

microRNA set: pyrimidine- and adenosine-specific:sodium symporter activity (GO:0015389)
